GO term: p38MAPK cascade
Species: Rattus norvegicus
Database: Gene Ontology annotations
Description: A MAPK cascade containing at least the p38MAPK (MAPK14) MAP kinase, or Hog1 in yeast. It starts with the activation of a MAP3K, and the consecutive activation of a MPK2K and of p38MAPK. The cascade can also contain an additional tier: the upstream MAP4K. The kinases in each tier phosphorylate and activate the kinases in the downstream tier. The p38MAPK cascade is activated by stress signals, including hyperosmolarity, as well as by G protein-coupled receptors, growth factors, and cytokines, and results in cellular responses such as cell proliferation, cell differentiation, apoptosis and inflammation.
Identifier: GO:0038066
Synonyms: p38 cascade; p38 MAPK cascade
Parent terms: is a MAPK cascade
Aspect: biological process
Evidence codes: IBA biological aspect of ancestor; IEA electronic annotation; IMP mutant phenotype; ISO sequence orthology; ISS sequence or structural similarity

Genes annotated directly (16):
- Zfp36l1 (zinc finger protein 36, C3H type-like 1): involved in, ISS; ISO
- Map3k5 (mitogen-activated protein kinase kinase kinase 5): involved in, IBA; ISO
- Zfp36 (zinc finger protein 36): involved in, ISS; ISO
- Map3k15 (mitogen-activated protein kinase kinase kinase 15): involved in, IBA
- Kcnj8 (potassium inwardly-rectifying channel, subfamily J, member 8): acts upstream of or within, ISO
- Map3k6 (mitogen-activated protein kinase kinase kinase 6): involved in, IBA
- Map2k3 (mitogen activated protein kinase kinase 3): involved in, IEA; ISO
- Becn1 (beclin 1): involved in, IMP PMID:27769861
- Map1lc3a (microtubule-associated protein 1 light chain 3 alpha): involved in, IMP PMID:27769861
- Fgfr3 (fibroblast growth factor receptor 3): acts upstream of or within, ISO
- Mapk11 (mitogen-activated protein kinase 11): involved in, IEA; ISO
- Map3k4 (mitogen activated protein kinase kinase kinase 4): involved in, IBA
- Mapkapk2 (MAPK activated protein kinase 2): acts upstream of or within, ISO
- Map3k7 (mitogen activated protein kinase kinase kinase 7): involved in, IEA; ISO
- Mapk14 (mitogen activated protein kinase 14): involved in, IEA; ISS; ISO
- Map3k20 (mitogen-activated protein kinase kinase kinase 20): involved in, ISS; IEA; ISO

Genes annotated directly: involved in, ISO (5):
- Atf2 (activating transcription factor 2)
- Lgals5 (galectin 5)
- Nr2c2 (nuclear receptor subfamily 2, group C, member 2)
- Map2k6 (mitogen-activated protein kinase kinase 6)
- Atf7 (activating transcription factor 7)
